Organism: Caenorhabditis elegans
Source: Alliance of Genome Resources disease annotations
Evidence codes: IEA electronic annotation

Associated genes (1):
- msh-5 (MutS protein homolog 5): implicated via orthology, IEA based on MSH5 (Hsa)

Disease: spermatogenic failure 74
A spermatogenic failure characterized by nonobstructive azoospermia due to complete meiotic arrest at the spermatocyte zygotene or pachytene stage that has material basis in homozygous mutation in the MSH5 gene on chromosome 6p21.33.
Identifier: DOID:0070573
Synonyms: SPGF74
Parent terms: is a autosomal recessive disease; is a spermatogenic failure
